Set: TG(20:1(11Z)/18:1(9Z)/18:3(9Z,12Z,15Z))
Species: Homo sapiens
Database: Harmonizome dataset HMDB Metabolites of Enzymes
Link: http://www.hmdb.ca/metabolites/HMDB50502
Set type: metabolite
Association: protein-metabolite associations by manual literature curation
Measurement: association by literature curation

Genes (34):
APOE APOB MTTP APOA1 PLB1 LIPG MGLL MOGAT1 CPT1A APOA5 LIPC PNPLA3 APOC3 LPL MOGAT2 PNLIPRP1 PNPLA4 CPT1B DGAT1 LIPA LIPF LIPE MOGAT3 CD36 CPT2
PNLIPRP2 APOA4 PNLIP CES1 P4HB SLC27A1 CETP CEL DGAT2
